# cone photoreceptor disc membrane

Organism: Gallus gallus
Source: Gene Ontology annotations
Aspect: cellular component
Evidence codes: IEA electronic annotation; ISS sequence or structural similarity

Stack of disc membranes located inside a cone photoreceptor outer segment, and containing densely packed molecules of opsin photoreceptor proteins that traverse the lipid bilayer. Cone disc membranes arise as evaginations of the ciliary membrane during the development of the cone outer segment and remain contiguous with the ciliary membrane.

Genes annotated directly (2):
- GNAT2 (G protein subunit alpha transducin 2): is active in, IEA
- PDE6C (phosphodiesterase 6C): located in, ISS

Identifier: GO:0120201
Parent terms: is a ciliary membrane; is a photoreceptor disc membrane
